Organism: Macaca mulatta
Source: Gene Ontology annotations
Aspect: biological process
Evidence codes: IBA biological aspect of ancestor

Genes annotated directly (2):
- TMC1 (transmembrane channel like 1): involved in, IBA
- TMC2 (transmembrane channel like 2): involved in, IBA

GO term: vestibular reflex
A reflex process in which a response to an angular or linear acceleration stimulus begins with an afferent nerve impulse from a receptor in the inner ear and ends with the compensatory action of eye muscles. Signaling never reaches a level of consciousness.
Identifier: GO:0060005
Parent terms: is a reflex
